microRNA set: Ppfibp1
Species: Mus musculus
Database: miEAA, miRTarBase mature

microRNAs (1):
- mmu-miR-30e-5p
